Organism: Homo sapiens
Source: Harmonizome dataset Tabula Sapiens Gene-Cell Associations
Set type: cell type
Association: gene-cell type associations by differential expression of gene across cell types
Measurement: gene expression by RNA-seq

Genes (100):
ATP6V0C, PPP6R1, DPH1, RAB24, CDK5RAP3, ZBED6, MAN2B1, CD74, SLC25A32, MRTFB, MAP4K1, PLCG2, MAPK8IP3, CD19, ZGPAT, CHTF8, PROX2, LHPP, GABARAP, TNFSF9, GET4, ITGB7, CXCR5, SRCAP, RAVER1,
PPP3CC, ZBTB9, PDXP, MAD1L1, DNAAF19, NBPF15, NOP2, SUPT4H1, NDOR1, UVRAG, ELL3, PLD4, HSH2D, TIGD3, IL16, SLC17A9, EDC4, SNX22, SEL1L3, CHD1L, RAC2, RASAL3, SMPD4, CD70, SLC37A1,
SH2B2, GNG7, BACH2, BSCL2, PRDM4, BLK, CSK, CD83, NCF4, USF1, HVCN1, FCRLA, TMC8, NUP210, ABHD16A, ZNF23, TFEB, ATG9A, NBPF12, MAP4K2, EEF1G, LSP1, RELL2, NCF1, PARP15,
PTPN6, KAT2A, TLR9, NME2, ANKRD44, LIMD2, RIC1, DENND1C, FCMR, PIGB, COL9A2, CD40, ADGRG5, ZNF296, VCPKMT, AP1G2, CD37, BCKDHA, SYNGR2, GDPD5, FBXL14, HAGHL, SIDT1, GRK6, KDM2B

Gene list: Thymus-b cell
b cell from thymus associated with CL_0000236 (Tabula Sapiens)
